Phenotype: Single naris
Species: Homo sapiens
Database: Human Phenotype Ontology gene annotations
Description: The presence of only a single nostril.
Identifier: HP:0009932
Synonyms: Mono nostril; One nostril; Single nare; Single nostril
Parent terms: is a Abnormal nostril morphology

Genes with this phenotype in their diseases (23):
- FOXH1 (forkhead box H1): Semilobar holoprosencephaly (ORPHA:220386, occasional); Midline interhemispheric variant of holoprosencephaly (ORPHA:93926, occasional); Lobar holoprosencephaly (ORPHA:93924, very rare); 1 more
- CRIPTO (cripto, EGF-CFC family member): Semilobar holoprosencephaly (ORPHA:220386, occasional); Midline interhemispheric variant of holoprosencephaly (ORPHA:93926, occasional); Lobar holoprosencephaly (ORPHA:93924, very rare); 1 more
- SHH (sonic hedgehog signaling molecule): holoprosencephaly 3 (OMIM:142945); Semilobar holoprosencephaly (ORPHA:220386, occasional); Midline interhemispheric variant of holoprosencephaly (ORPHA:93926, occasional); 2 more
- DISP1 (dispatched RND transporter family member 1): Semilobar holoprosencephaly (ORPHA:220386, occasional); Midline interhemispheric variant of holoprosencephaly (ORPHA:93926, occasional); Lobar holoprosencephaly (ORPHA:93924, very rare); 1 more
- FGFR1 (fibroblast growth factor receptor 1): Semilobar holoprosencephaly (ORPHA:220386, occasional); Lobar holoprosencephaly (ORPHA:93924, very rare)
- TGIF1 (TGFB induced factor homeobox 1): Semilobar holoprosencephaly (ORPHA:220386, occasional); Midline interhemispheric variant of holoprosencephaly (ORPHA:93926, occasional); Lobar holoprosencephaly (ORPHA:93924, very rare); 1 more
- PLCH1 (phospholipase C eta 1): Alobar holoprosencephaly (ORPHA:93925, occasional)
- NODAL (nodal growth differentiation factor): Semilobar holoprosencephaly (ORPHA:220386, occasional); Midline interhemispheric variant of holoprosencephaly (ORPHA:93926, occasional); Lobar holoprosencephaly (ORPHA:93924, very rare); 1 more
- SIX3 (SIX homeobox 3): Semilobar holoprosencephaly (ORPHA:220386, occasional); Midline interhemispheric variant of holoprosencephaly (ORPHA:93926, occasional); Lobar holoprosencephaly (ORPHA:93924, very rare); 1 more
- CDON (cell adhesion associated, oncogene regulated): Semilobar holoprosencephaly (ORPHA:220386, occasional); Midline interhemispheric variant of holoprosencephaly (ORPHA:93926, occasional); Lobar holoprosencephaly (ORPHA:93924, very rare); 1 more
- SMC1A (structural maintenance of chromosomes 1A): Semilobar holoprosencephaly (ORPHA:220386, occasional)
- WNT3 (Wnt family member 3): tetraamelia syndrome 1 (OMIM:273395, 1/3)
- DLL1 (delta like canonical Notch ligand 1): Semilobar holoprosencephaly (ORPHA:220386, occasional); Midline interhemispheric variant of holoprosencephaly (ORPHA:93926, occasional); Lobar holoprosencephaly (ORPHA:93924, very rare); 1 more
- STAG2 (STAG2 cohesin complex component): Semilobar holoprosencephaly (ORPHA:220386, occasional); Alobar holoprosencephaly (ORPHA:93925, occasional)
- ZIC2 (Zic family zinc finger 2): Semilobar holoprosencephaly (ORPHA:220386, occasional); Midline interhemispheric variant of holoprosencephaly (ORPHA:93926, occasional); Lobar holoprosencephaly (ORPHA:93924, very rare); 1 more
- CSPP1 (centrosome and spindle pole associated protein 1): Joubert syndrome 21 (OMIM:615636, occasional)
- SMCHD1 (structural maintenance of chromosomes flexible hinge domain containing 1): Hyposmia-nasal and ocular hypoplasia-hypogonadotropic hypogonadism syndrome (ORPHA:2250, very frequent)
- GLI2 (GLI family zinc finger 2): holoprosencephaly 9 (OMIM:610829, 2/11); Semilobar holoprosencephaly (ORPHA:220386, occasional); Midline interhemispheric variant of holoprosencephaly (ORPHA:93926, occasional); 2 more
- FGF8 (fibroblast growth factor 8): Semilobar holoprosencephaly (ORPHA:220386, occasional); Midline interhemispheric variant of holoprosencephaly (ORPHA:93926, occasional); Lobar holoprosencephaly (ORPHA:93924, very rare); 1 more
- GAS1 (growth arrest specific 1): Semilobar holoprosencephaly (ORPHA:220386, occasional); Midline interhemispheric variant of holoprosencephaly (ORPHA:93926, occasional); Lobar holoprosencephaly (ORPHA:93924, very rare); 1 more
- PTCH1 (patched 1): Semilobar holoprosencephaly (ORPHA:220386, occasional); Midline interhemispheric variant of holoprosencephaly (ORPHA:93926, occasional); Lobar holoprosencephaly (ORPHA:93924, very rare); 1 more
- TBC1D32 (TBC1 domain family member 32): Alsahan-Harris syndrome (OMIM:621307, 2/7)
- STIL (STIL centriolar assembly protein): Semilobar holoprosencephaly (ORPHA:220386, occasional); Midline interhemispheric variant of holoprosencephaly (ORPHA:93926, occasional); Lobar holoprosencephaly (ORPHA:93924, very rare); 1 more
